Fasting Hypoglycemia
Homo sapiens, DisGeNET, all sources

UMLS: C0271708
Class: Disease or Syndrome

Score 0.3 or more (10):
IGF2 HNF1A INS CACNA1C GSR IL1B SERPINA1 PPARA SOD2 TNF

Score 0.1 to 0.3 (12):
GYS2, SLC25A20, FBP1, HNF4A, INSR, PCK1, PHKA2, PHKG2, SLC1A1, TBX19, IARS2, H19

Score below 0.1, mostly text-mined (17):
G6PC1, KLF9, CD36, CREB1, GAST, SLC37A4, GCG, GLP1R, IDS, IGF1, PYGL, SLC2A2, ABCC8, VAMP8, PPARGC1A, PPARGC1B, FOXO6
